Disease: craniofacial-deafness-hand syndrome
Species: Xenopus tropicalis
Database: Alliance of Genome Resources disease annotations
Description: A syndrome characterized by a flat facial profile, hypertelorism, a hypoplastic nose with slitlike nares, and sensorineural hearing loss that has material basis in heterozygous mutation in the PAX3 gene on chromosome 2q36.1.
Identifier: DOID:0111336
Synonyms: CDHS; Sommer-Young-Wee-Frye syndrome
Parent terms: is a autosomal dominant disease; is a sensorineural hearing loss; is a syndrome; is a Multiple Abnormalities; is a Craniofacial Abnormalities
Evidence codes: IEA electronic annotation

Associated genes (1):
- pax3 (paired box 3): implicated via orthology, IEA based on PAX3 (Hsa)
